# Tapering fingers (finding)

Organism: Homo sapiens
Source: DisGeNET, all sources
Class: Finding

Score 0.1 to 0.3 (91):
ATRX KIF1A RUNX2 CDC42 CHD4 CPT2 DOCK3 ECE1 EIF2S3 ACSL4 MTOR FUCA1 KDSR GATA4 GJA1 GJB3 GLI3 BRF1 HIVEP2 INPPL1 KIF2A KMT2A RPL10 RPS6KA3 SCN9A
SIM1 CDKL5 TCF4 TCF20 NR2F1 TNNT3 TRIO PCGF2 USP9X KDM5C SMC1A OFD1 CDK13 CCNK AIP RAB11B CRLF1 ZNHIT3 PUM1 RUSC2 FIG4 AMMECR1 SLC12A6 ABCC9 HUWE1
KDM1A ZNF292 EXOC6B BICD2 KAT6B PIGN KCNE5 KIFBP DIMT1 OTUD6B RETREG1 MAGEL2 PHIP PIGV VAC14 IARS2 HDAC8 KMT2E ALG1 SMARCAD1 BCORL1 WNK1 SNIP1 UBA5 FBXO11
LAS1L GPR101 TRAPPC9 PHF6 SLC25A46 SLC39A13 ADAMTSL1 TP53RK GJB4 VPS13B AFG2A ARX ASXL1 UNC80 MYMK NPHP3-ACAD11

UMLS: C0426886
